Caffeic acid phenethyl ester
Homo sapiens, DSigDB

Evidence: ChEMBL activity

Targets (10):
- ALOX15 (arachidonate 15-lipoxygenase): Potency 501.2 nM
- ALOX15B (arachidonate 15-lipoxygenase type B): Potency 10000.0 nM
- ATAD5 (ATPase family AAA domain containing 5): Potency 20587.8 nM
- EHMT2 (euchromatic histone lysine methyltransferase 2): Potency 3981.1 nM; Potency 3548.1 nM
- HSD17B10 (hydroxysteroid 17-beta dehydrogenase 10): Potency 19952.6 nM
- KDM4A (lysine demethylase 4A): Potency 89125.1 nM
- KDM4E (lysine demethylase 4E): Potency 25118.9 nM; Potency 19952.6 nM
- MAPT (microtubule associated protein tau): Potency 15848.9 nM; Potency 12589.3 nM; Potency 11220.2 nM
- MTOR (mechanistic target of rapamycin kinase): Potency 3288.5 nM
- SMN1; SMN2: Potency 15848.9 nM; Potency 17782.8 nM
